Organism: Homo sapiens
Source: Enrichr library BioPlex 2017
Set type: proteins that physically interact with the named protein or belong to its complex
Resource: http://bioplex.hms.harvard.edu/

Genes (12):
ASB10, CACNG5, FADD, GPR156, HNRNPA1, IGHMBP2, LHX4, RPS14, TMEM171, TNFRSF19, XAGE1A, ZNF574

Gene set: PRKRIR
